Disease: common variable immunodeficiency 3
Species: Mus musculus
Database: Alliance of Genome Resources disease annotations
Description: A common variable immunodeficiency that has material basis in homozygous or compound heterozygous mutation in the CD19 gene on chromosome 16p11.2.
Identifier: DOID:0081146
Synonyms: ANTIBODY DEFICIENCY DUE TO CD19 DEFECT; CD19-RELATED CONDITION; CVID3
Parent terms: is a autosomal recessive disease; is a common variable immunodeficiency
Evidence codes: IEA electronic annotation

Associated genes (1):
- Cd19 (CD19 antigen): implicated via orthology, IEA based on CD19 (Hsa)
